# Aortic valve disorder

Organism: Homo sapiens
Source: DisGeNET, all sources
Class: Disease or Syndrome

Score 0.3 or more (4):
- NOTCH1 (notch receptor 1)
- NKX2-5 (NK2 homeobox 5)
- SMAD6 (SMAD family member 6)
- GATA5 (GATA binding protein 5)

Score 0.1 to 0.3 (5):
- NOS3 (nitric oxide synthase 3)
- EGFR (epidermal growth factor receptor)
- RBPJ (recombination signal binding protein for immunoglobulin kappa J region)
- ENPP1 (ectonucleotide pyrophosphatase/phosphodiesterase 1)
- HEY2 (hes related family bHLH transcription factor with YRPW motif 2)

Score below 0.1, mostly text-mined (49):
- LPA (lipoprotein(a))
- CDH11 (cadherin 11)
- NT5E (5'-nucleotidase ecto)
- REN (renin)
- TGFB1 (transforming growth factor beta 1)
- KL (klotho)
- ACAN (aggrecan)
- AKT1 (AKT serine/threonine kinase 1)
- APOE (apolipoprotein E)
- STS (steroid sulfatase)
- BGN (biglycan)
- CACNA1C (calcium voltage-gated channel subunit alpha1 C)
- RUNX2 (RUNX family transcription factor 2)
- ENTPD1 (ectonucleoside triphosphate diphosphohydrolase 1)
- CNN2 (calponin 2)
- CP (ceruloplasmin)
- CRP (C-reactive protein)
- CTSS (cathepsin S)
- DPP4 (dipeptidyl peptidase 4)
- FOXC1 (forkhead box C1)
- FN1 (fibronectin 1)
- GCG (glucagon)
- IL1B (interleukin 1 beta)
- IL6 (interleukin 6)
- MAS1 (MAS1 proto-oncogene, G protein-coupled receptor)
- MATN2 (matrilin 2)
- MGP (matrix Gla protein)
- MMP2 (matrix metallopeptidase 2)
- MMP9 (matrix metallopeptidase 9)
- P2RY2 (purinergic receptor P2Y2)
- POU1F1 (POU class 1 homeobox 1)
- CCL4 (C-C motif chemokine ligand 4)
- SLC20A1 (solute carrier family 20 member 1)
- SOX9 (SRY-box transcription factor 9)
- SPP1 (secreted phosphoprotein 1)
- TGFBR2 (transforming growth factor beta receptor 2)
- TNF (tumor necrosis factor)
- TNFAIP6 (TNF alpha induced protein 6)
- PLA2G7 (phospholipase A2 group VII)
- PLPP3 (phospholipid phosphatase 3)
- IL32 (interleukin 32)
- ADAMTS5 (ADAM metallopeptidase with thrombospondin type 1 motif 5)
- EMILIN1 (elastin microfibril interfacer 1)
- IL37 (interleukin 37)
- ACE2 (angiotensin converting enzyme 2)
- TMEM201 (transmembrane protein 201)
- PCSK9 (proprotein convertase subtilisin/kexin type 9)
- MIR143 (microRNA 143)
- TRIM72 (tripartite motif containing 72)

UMLS: C1260873
